secretory granule membrane
Macaca mulatta, Gene Ontology annotations

The lipid bilayer surrounding a secretory granule.

Identifier: GO:0030667
Parent terms: is a cytoplasmic vesicle membrane; is a bounding membrane of organelle; part of secretory granule
Child terms with annotated genes: acrosomal membrane (18); platelet dense granule membrane (3); platelet alpha granule membrane (3); dense core granule membrane (3); azurophil granule membrane (5); specific granule membrane (3); chromaffin granule membrane (9); zymogen granule membrane (10); tertiary granule membrane (6); lamellar body membrane (3); ficolin-1-rich granule membrane (3)
Aspect: cellular component
Evidence codes: IBA biological aspect of ancestor; IEA electronic annotation

Genes annotated directly (4):
- CHGB (chromogranin B): is active in, IEA
- DBH (dopamine beta-hydroxylase): is active in, IBA | located in, IEA
- ICA1 (islet cell autoantigen 1): is active in, IBA | located in, IEA
- SLC30A8 (solute carrier family 30 member 8): is active in, IEA | located in, IEA

Genes annotated directly: located in, IEA (17):
- ABCA13 (ATP binding cassette subfamily A member 13)
- SLC30A5 (solute carrier family 30 member 5)
- TCIRG1 (T cell immune regulator 1, ATPase H+ transporting V0 subunit a3)
- CA4 (carbonic anhydrase 4)
- ITGAL (integrin subunit alpha L)
- IQGAP1 (IQ motif containing GTPase activating protein 1)
- SYCN (syncollin)
- CXCR2 (C-X-C motif chemokine receptor 2)
- ABCA12 (ATP binding cassette subfamily A member 12)
- ITGAD (integrin subunit alpha D)
- VAMP8 (vesicle associated membrane protein 8)
- CXCR1 (C-X-C motif chemokine receptor 1)
- IQGAP2 (IQ motif containing GTPase activating protein 2)
- TMEM184A (transmembrane protein 184A)
- RAB26 (RAB26, member RAS oncogene family)
- VAMP7 (vesicle associated membrane protein 7)
- TMED10 (transmembrane p24 trafficking protein 10)

Genes annotated directly: is active in, IBA (5):
MOXD1, ICA1L, ITPR1, SCG3, ITPR2

Further genes annotated to more specific terms (50):
- ABCA3 (ATP binding cassette subfamily A member 3)
- ABCC4 (ATP binding cassette subfamily C member 4)
- ADAM8 (ADAM metallopeptidase domain 8)
- ANXA4 (annexin A4)
- ANXA7 (annexin A7)
- ATP8A1 (ATPase phospholipid transporting 8A1)
- AZU1 (azurocidin 1)
- CAV2 (caveolin 2)
- CCDC136 (coiled-coil domain containing 136)
- CD46 (CD46 molecule)
- CUZD1 (CUB and zona pellucida like domains 1)
- CYB561 (cytochrome b561)
- DNAJC5 (DnaJ heat shock protein family (Hsp40) member C5)
- EQTN (equatorin)
- HYAL3 (hyaluronidase 3)
- IZUMO1 (izumo sperm-oocyte fusion 1)
- LAMP1 (lysosomal associated membrane protein 1)
- LAMP2 (lysosomal associated membrane protein 2)
- PCSK4 (proprotein convertase subtilisin/kexin type 4)
- PKDREJ (polycystin family receptor for egg jelly)
- PLA1A (phospholipase A1 member A)
- PNLIPRP2 (pancreatic lipase related protein 2)
- SCAMP1 (secretory carrier membrane protein 1)
- SELP (selectin P)
- SIGLEC5 (sialic acid binding Ig like lectin 5)
- SLC11A1 (solute carrier family 11 member 1)
- SLC17A9 (solute carrier family 17 member 9)
- SLC30A2 (solute carrier family 30 member 2)
- SNAP23 (synaptosome associated protein 23)
- SNAP25 (synaptosome associated protein 25)
- SNCA (synuclein alpha)
- SPACA1 (sperm acrosome associated 1)
- SPACA3 (sperm acrosome associated 3)
- SPACA4 (sperm acrosome associated 4)
- SPARC (secreted protein acidic and cysteine rich)
- SRI (sorcin)
- STX3 (syntaxin 3)
- STXBP2 (syntaxin binding protein 2)
- SYT1 (synaptotagmin 1)
- SYT2 (synaptotagmin 2)
- SYT5 (synaptotagmin 5)
- TEKT3 (tektin 3)
- TMEM190 (transmembrane protein 190)
- TMEM63B (transmembrane protein 63B)
- TMEM95 (transmembrane protein 95)
- TRIP11 (thyroid hormone receptor interactor 11)
- USP8 (ubiquitin specific peptidase 8)
- VAMP1 (vesicle associated membrane protein 1)
- VPS13B (vacuolar protein sorting 13 homolog B)
- VPS13C (vacuolar protein sorting 13 homolog C)
